Organism: Homo sapiens
Source: Harmonizome dataset COSMIC Cell Line Gene Mutation Profiles
Set type: cell line
Association: gene-cell line associations by mutation of gene in cell line
Measurement: gene mutation by data aggregation

Genes (991):
SF3B3, GPBAR1, IPO8, DHH, KIR2DL4, NOM1, FMN2, CP, IPPK, PRADC1, KLK14, COL7A1, CLCNKB, RIMBP2, SLC47A2, CFAP74, DOCK5, PKDREJ, IL5, NGLY1, PTCHD4, PDGFC, MAP3K15, SLC29A4, ATAD3A,
CUBN, CHIT1, HSPD1, MZF1, MPZL2, ZNF493, MFSD2A, OR4C3, TPX2, EFS, GHR, HLA-A, TAF15, GJB3, FAM171B, MME, CTNNA1, ZNF211, FAM117A, MSLNL, SEPTIN9, COL5A3, RBM19, SLC7A7, MET,
PTGFRN, CATSPER1, PPARA, PLEKHA6, SV2C, CD109, OR2T27, SORCS1, OR5P3, CLCN6, C1QTNF8, NCOA6, INPP5B, FKBP10, GGA3, USP8, CCDC77, LARP4B, SGSM2, CNKSR2, RIMS1, RAB38, ALDH9A1, ADAMTS9, ACRV1,
SPTAN1, COL27A1, NPEPL1, COL6A3, ZNF121, ITGAL, INSM2, DGCR8, FAT3, KIF14, CLK1, PELP1, RPS6KC1, GIPC3, KIFC3, UNC5D, COL14A1, ESAM, ATRNL1, WDFY4, PLD2, SH3RF2, RECQL5, DST, CHAF1B,
ARHGEF17, SPZ1, NOTCH4, CASP8, CDK17, OTOG, QSOX2, CPSF1, MYO19, ZNF426, GUCA1A, IQGAP3, BSN, TRPM8, OPRPN, GRIN2D, CNTNAP3B, PRTG, VCF2, EXOC5, ADGRF2P, ATP10D, DEUP1, IFT43, CD58,
FBN1, TMEM80, MS4A4A, SPEG, MYC, ADGRB3, ICAM3, CNGB1, EXOC3L4, LRCH4, OR5C1, PCLAF, ZNF28, APLP1, RIN3, MUC4, SEC24D, POLR1B, PTPN21, OR1S1, SLAMF7, MYF6, ZNF285, PXDNL, MEGF10,
GKN2, WNT7A, SCAF11, PGM3, TTF2, CDH7, MUC5AC, EDIL3, ASCC3, DNAH17, DMD, COCH, UQCR10, MOGS, ESS2, PRELID3B, TAS1R2, ZNF837, FAM181B, HSD17B1, PIK3R1, SLC27A3, TXLNB, MED26, VCX2,
TCHH, HOXD9, MTIF2, DCD, GTF3C5, TAB3, NLRP13, CACNA1G, ABHD16A, LYST, SCRN1, TELO2, ARHGAP29, IRF2, AHNAK, UNK, TENM4, TMEM214, ITGB6, BRCA2, H1-4, NOL6, CLCA1, SPAG9, CDCA2,
MMP15, MYO18B, TRPC3, MCL1, CDK8, HSD17B14, ARHGAP24, STAB1, TCF23, PPAN, PCDHB1, TRANK1, EPS8L3, ATAD2, BTNL9, MATN1, SIN3A, NFX1, RASAL2, SANBR, F12, CD96, C8G, FAS, ZNF618,
TPTE, CFAP53, SLC25A10, RTL8A, PHYKPL, CYP1A2, ZNF8, ENTREP3, OTUD7B, TARBP2, SDR39U1, GLS, NBPF10, ABCB10, PRKDC, ZNF846, ATP2C2, CRACD, ESPL1, RP1, ZNF431, FLT1, ABCA1, OR2M3, PRICKLE3,
BAHCC1, C5, IRF2BP1, TBC1D3, LRP6, DNAH2, OR2B3, FOXH1, TUBGCP2, POLR2C, TSLIG3C, CC2D2A, UBE3B, GRIN2A, SCN5A, DBI, SIGLEC16, FHDC1, TCF7L2, CX3CR1, SPEF2, SPAG17, GPR156, SDK2, CCDC85B,
BCL2L2, CAST, PAPLN, ATP6V1C2, ODAD3, BAIAP2, MEGF8, UBAP2L, FOXD4L1, LRPAP1, DNAJC16, ACSM5, WHRN, SNX16, GZMK, GPR179, TFDP3, VPS13B, MATCAP2, KPNA7, KRTAP10-5, ZNF510, PRPF31, TRMT44, PPP1R13B,
TSHZ3, ZC3H6, MMP7, NACA, TP53, ZNF117, ABLIM1, FAF1, HEATR1, PLCB1, NELFA, KAT2B, KDM8, CDC37, SLC39A12, MUC12, ANO7, AMPD2, PRPS1L1, KIFBP, PCDHA5, ANKRD18A, SPTBN1, ACACB, TMEM119,
SLC27A6, CCDC191, NDRG4, GDPD2, ZNF559, FAM133A, RBM25, LMX1B, SLIT2, HMCN1, TRIM69, AHNAK2, KHNYN, BCL6, XRRA1, REG1B, ITGB4, NBL1, PTPRR, SIK1, ABCA13, ZNF462, MAN2C1, KIAA1217, EXOC3,
SH3TC1, MIPOL1, LAMA4, TCP11, DNAH8, ANKRD50, TRIM51, ABI3BP, TENM2, ARID1A, MROH1, EOGT, PDCL, MAP1A, FAM13A, SFMBT2, DDX12P, ZNF814, CDR1, TMEM171, UTP4, UBE3C, RBMX2, GPR142, TNKS,
C1QC, GBP4, CWC22, BCAS2, DCTN1, RNF166, PDE4DIP, POLD3, GAREM2, FZD4, DCPS, SIPA1L2, GIPR, DNAH12, ZNF253, MUC5B, IFT81, SEC23IP, CLPX, ADGRL4, ECT2L, VPS53, AXIN1, OAS2, HTATSF1,
PREX2, PNPLA7, MOG, MYH15, KRTAP9-1, SNRNP40, CCT8L2, GNAS, ZSCAN4, FLT4, MACF1, LRP12, SCN3A, PRR15L, BCL11B, CNPY4, TDRD1, QARS, GRAMD1C, DDI2, EPB41L4A, SALL3, AVL9, PRM3, CARD8,
ZNF90, HCFC1, NACAD, MYO1G, PLEKHD1, LRRC32, EPHB4, WDR73, NOD2, NOD1, AP1G2, TSTD2, MYO5B, RUSC2, HLA-DRB1, PHF24, CNOT2, INTS12, TRERF1, ASH1L, SLC35H1, ZZZ3, CD1E, KIAA0586, LONP1,
CHD5, DIS3L, TMEM117, FAT2, DECR2, SETX, POLR3A, KCNS2, MYL10, UTF1, TULP4, POMP, BPI, PSMG3, MTG1, S100A3, NECTIN3, ANXA10, EVC2, ARHGAP28, ZNF511, KCNJ5, SMARCA2, OR2A14, NEUROG2,
OR9A2, SPC24, CACNA2D2, FBN2, SCNN1B, LRRC43, MRPL51, ALDH1L1, COPB1, EML6, ADAT3, HECTD2, ENTREP2, KRTAP29-1, RFT1, ZNF583, ESYT1, LCE5A, BSND, TACC3, PCDHA4, USF3, SLC6A2, SOX7, DIAPH3,
SUPT3H, PYCR1, PCNX3, CCM2, ECEL1, ZNF516, MAPK10, NEK3, BIRC3, ZNF41, HPS1, ZDHHC11, PNPLA8, LRIG3, TMEM168, LPIN1, EIF3A, RBM44, F5, PDE4D, USP36, PPP1R3F, DNAH7, CDH12, ZNF665,
SLC9A9, PIGR, KRTAP4-2, AR, RYR1, FGL1, ADGRE4P, ZNF732, ZNF317, RSPH10B, SIGLEC15, RANBP6, KRTAP4-7, EPB42, ABCA7, ARID5A, TJP1, ANKRD30B, SLC6A11, COL6A6, METTL21C, ADGRV1, RNF157, ADAMTS7, DNM2,
ANKRD55, PXYLP1, LYG2, POU5F1B, DZIP1, ADGRG1, SMU1, PLEKHH2, PHKB, GTPBP1, XPO7, NR1D1, PCDHA7, SEC16A, INPP5F, BICD1, KANK2, TTYH2, PHEX, REG3A, SLCO1A2, CDHR3, NEB, CCT5, KRTAP10-4,
SEC24A, KRTAP10-7, WDFY3, EMILIN2, SLC2A1, HSPG2, PANX3, MTERF4, ABCC12, THADA, TRIM6, KRT40, PRRG3, MUC16, FBLN2, RNF44, CEP162, BIN1, IGSF10, TACC2, CACUL1, GLIS3, IDNK, SUSD5, FKBP9,
TAF5L, ANKRD35, SLC15A2, LRP2, FAM47C, MAP3K1, DDX3X, EIF4E2, GJD4, SEMA6A, ZNF804A, CRB2, MAMSTR, PCDH1, PIK3CD, SCN1A, MUC17, CEP290, KAT6B, PNLIPRP1, MYLK3, CDK5RAP2, CRAT, LY75, RFX5,
TRAPPC8, NBEAL2, PSG9, ADAMTSL1, ITGAM, ZC4H2, GLI2, OBSCN, EXPH5, FLII, HRNR, PLAT, VWA8, P2RY2, CACNA1I, PSMD2, MIIP, DMXL1, SPANXD, EFCAB14, SMIM11P1, NF1, FOXK1, SAR1B, FRMPD1,
GASK1B, FAT4, AP5Z1, KCNJ12, SLC9B1, FOXJ1, NRF1, XIRP2, RUBCN, ANXA3, COL12A1, ATAD3B, SLFN13, ORC6, ACTG1, CCDC88A, CETP, GUCY1A2, ARRDC2, CHST6, KMT2C, USP25, SLC5A9, C2CD3, WDR3,
CYB561A3, PARP4, C6, FBXO11, MTUS1, PDE6A, ABCA8, PWWP2B, CDKN2B, LRRC71, SLC6A12, LCA5, APC2, AFAP1, CSMD2, PADI3, HEXD, CLCN7, ARMC7, MGA, SERPINB4, SOAT2, LOXHD1, ZFYVE9, RAB17,
EYS, SCARA3, SIX5, SARDH, OR7G1, TMEM87B, KDELR2, TMEM132A, DSPP, ZNF395, PASD1, ABCB1, TP53BP1, SLC7A2, MRGPRE, DCLK3, SEC16B, SLC12A9, HTT, CAPG, SLC2A14, CRIP3, SLC39A11, NUP88, MYH6,
DAW1, TSSK2, TSPAN18, FES, PRAMEF17, TRPC4, ZNF540, WWC3, MIA3, FRMPD3, OR10G9, ZNF473, CORIN, ASB12, ARHGAP5, SEC63, ZNF467, JMJD7-PLA2G4B, MTR, FMO1, ZNF224, BOD1L1, NLRP7, SYNE2, ZNF804B,
CARD16, NPC1L1, USP32, PCSK6, GARIN1B, CDHR1, VTN, SGSM1, SOWAHB, RAD51D, ACAN, GLRA1, FHAD1, EFCAB6, LPCAT4, PPP2R3A, AACS, KMT2D, TP53I3, KRT35, APOF, FBXL13, HYDIN, NUP210, ZC3H18,
DYTN, SSR1, ARHGEF11, METTL18, PIM2, SIRT7, SLC13A1, A4GNT, DCHS2, DNAH6, B3GNT3, TMEM61, TNPO1, ANGEL1, BRD9, AGPAT4, RASA3, LARP4, H4C11, CRB1, ABCA3, MELTF, KRTAP12-3, RAB4B, N4BP1,
TLN2, NOP14, TDRKH, SLC3A1, PRDM9, PMEL, OR2A2, ZNF568, PPP1R15B, SLC45A1, MKI67, CIZ1, PLCB4, ZNF587, HASPIN, CGN, CNTN1, A2M, LRP1B, RPTOR, FRG1, UNC13B, CSMD3, SIGLEC12, CORO7,
RP1L1, MSH6, MUL1, TXNDC2, SYNE1, CCNI, BPTF, P3H3, YIPF1, TREX1, DOP1A, PIGK, TSPAN13, CAND2, PLB1, SPRED2, PCDHA13, AP4M1, OCM, SIGLEC9, KRTAP12-2, NLK, KLHL8, BNIPL, TTN,
KTN1, CCDC74A, NCKAP1, RORC, WDR62, TNRC6B, PCDHGA7, HYAL1, ADRA1D, CIRBP, IGSF23, APPL1, MAP1B, GSN, DIDO1, RBM7, NAB2, IL12RB1, MAGEE2, CAMSAP3, NFAT5, UROC1, CAMTA1, POGZ, MAGEA4,
CLEC3A, IRS4, S100A1, TMEM235, IPO13, LACRT, DHRS2, LAMB3, YTHDC1, OTOF, MAGEE1, SLC2A11, PLOD1, BCR, CFHR4, DDX27, LIFR, MTMR8, TRAPPC9, ITGB2, ARSF, BGN, GIGYF2, STARD13, MTCL2,
JMJD7, EPCAM, SULT2B1, ACTRT3, NCAPG, USP34, CROCC, EPHX1, SGSH, IRX4, WWC2, FLG, ZFYVE27, CFAP43, GOLGA5, AFF2, SH3PXD2B, GPR151, STAT4, SLC26A1, PSG5, BCKDHA, KCNK4, ZNF764, NLRP5,
PHTF1, ADCK2, CLIC6, RSL1D1, NEXMIF, SACK1G, ERCC6, VEPH1, EPPK1, DCSTAMP, PNO1, ZC3H13, MUC20, PCK2, LILRB3, RPN2, CT45A1, CNOT12, CRELD1, MGAT5B, AFDN, CDC7, FKBP15, IQCF1, PTPRG,
LRRC56, FGFR3, KRTAP4-9, GABRG1, RBM14, ORC2, PKD1, TMEM17, FAM181A, PCSK9, SPATA6, ZNF835, LZTR1, YY1AP1, GIGYF1, GOLGA6C, FBXW8, ADAD1, YME1L1, MICU1, PHF21B, TSEN34, ASIC3, GPANK1, KRT81,
PACS1, CRY1, FHOD3, ZNF713, SIM1, MROH7, DPYSL5, VRTN, SMAD1, PPAN-P2RY11, NUP188, PDE3A, SERPINB3, DYNC1H1, ZNF708, ANKRD11

Gene set: EB2
disease: Burkitts lymphoma (B lymphocyte primary) (Cell Line Ontology, CLO_0002873)
